ADP
Homo sapiens, Harmonizome dataset HMDB Metabolites of Enzymes

A purine ribonucleoside 5'-diphosphate having adenine as the nucleobase. (Chemical Entities of Biological Interest Ontology, CHEBI_16761)

Link: http://www.hmdb.ca/metabolites/HMDB01341
Set type: metabolite
Association: protein-metabolite associations by manual literature curation
Measurement: association by literature curation

Genes (774):
AAK1 ABL1 ABL2 ACACA ACACB ACLY ACVR1 ACVR1B ACVR1C ACVR2A ACVR2B ACVRL1 ADK ADPGK ADPRH ADPRS AK1 AK2 AK3 AK4 AK5 AK7 AK8 AKT1 AKT2
AKT3 ALDH18A1 ALK AMHR2 ARAF ASCC3 ATAD1 ATAD2 ATM ATP10A ATP10D ATP11A ATP11B ATP11C ATP12A ATP13A1 ATP13A2 ATP13A3 ATP13A4 ATP13A5 ATP1A1 ATP1A2 ATP1A3 ATP1A4 ATP1B1
ATP1B2 ATP1B3 ATP1B4 ATP2A3 ATP2B1 ATP2B2 ATP2B3 ATP2B4 ATP2C1 ATP4A ATP4B ATP5F1A ATP5F1C ATP5F1D ATP5F1E ATP5MC1 ATP5MC3 ATP5ME ATP5MF ATP5PB ATP5PD ATP5PF ATP5PO ATP6AP1 ATP6V0A2
ATP6V0A4 ATP6V0C ATP6V0D1 ATP6V0D2 ATP6V0E1 ATP6V0E2 ATP6V1A ATP6V1B1 ATP6V1B2 ATP6V1C1 ATP6V1C2 ATP6V1D ATP6V1E1 ATP6V1E2 ATP6V1F ATP6V1G1 ATP6V1G2 ATP6V1G3 ATP6V1H ATP7A ATP7B ATP8A1 ATP8B1 ATP8B2 ATP8B3
ATP8B4 ATP9A ATP9B ATR ATRX AURKA AURKB AURKC AXL BCKDK BCR BLK BLM BMP2K BMPR1A BMPR1B BMPR2 BMX BRAF BRIP1 BRSK1 BRSK2 BTK BUB1 BUB1B
CAD CAMK1 CAMK1D CAMK1G CAMK2B CAMK2D CAMK4 CAMKK1 CAMKK2 CANT1 CARNS1 CASK CD38 CDC42BPG CDC7 CDK10 CDK11A CDK11B CDK12 CDK13 CDK14 CDK17 CDK18 CDK19 CDK20
CDK3 CDK4 CDK5 CDK6 CDK7 CDK8 CDK9 CDKL1 CDKL2 CDKL3 CDKL4 CDKL5 CERK CFTR CHD1 CHD1L CHD2 CHD3 CHD4 CHD5 CHD6 CHD7 CHD8 CHD9 CHEK1
CHEK2 CHKA CHKB CHUK CILK1 CIT CKB CKM CKMT1A CKMT2 CLK1 CLK2 CLK4 CMPK1 CMPK2 COASY CPS1 CSF1R CSNK1A1 CSNK1D CSNK1E CSNK1G2 CSNK1G3 CSNK2A1 CSNK2A2
CSNK2B CTPS1 CTPS2 DAPK2 DAPK3 DCK DCLK2 DDR1 DDR2 DDX1 DDX10 DDX11 DDX11L8 DDX12P DDX17 DDX18 DDX19A DDX19B DDX20 DDX21 DDX23 DDX24 DDX25 DDX27 DDX28
DDX31 DDX39A DDX39B DDX3X DDX3Y DDX4 DDX41 DDX42 DDX43 DDX46 DDX47 DDX49 DDX5 DDX50 DDX51 DDX52 DDX53 DDX54 DDX55 DDX56 DDX59 DDX6 DDX60 DDX60L DGKA
DGKB DGKD DGKE DGKH DGKI DGKQ DGKZ DGUOK DHX15 DHX16 DHX29 DHX30 DHX32 DHX33 DHX34 DHX35 DHX36 DHX37 DHX38 DHX40 DHX57 DHX58 DHX8 DHX9 DMPK
DNA2 DPH6 DQX1 DSTYK DTYMK DYRK1A DYRK1B DYRK2 DYRK3 DYRK4 EGFR EIF2AK1 EIF2AK2 EIF2AK3 EIF2AK4 EIF4A1 EIF4A2 EIF4A3 ENTPD1 ENTPD2 ENTPD3 ENTPD4 ENTPD5 ENTPD6 ENTPD8
EPHA1 EPHA10 EPHA2 EPHA3 EPHA4 EPHA5 EPHA7 EPHA8 EPHB1 EPHB2 EPHB3 EPHB4 EPHB6 ERBB2 ERBB3 ERBB4 ERCC2 ERCC3 ERCC6L ERN1 ERN2 ETNK1 ETNK2 FAM20B FANCM
FBH1 FCSK FER FES FGFR2 FGFR3 FGFR4 FGR FHIT FIGNL1 FLT1 FLT3 FLT4 FPGS FRK FYN G3BP1 GAK GALK1 GALK2 GART GATB GATC GCK GCLC
GK GK2 GK3 GK5 GLUL GLYCTK GNE GRK1 GRK2 GRK3 GRK7 GSK3A GSK3B GSS GTF2F2 GUK1 HCK HELB HELQ HFM1 HIBCH HIPK1 HIPK2 HIPK3 HK1
HK2 HK3 HKDC1 HUNK IDNK IFIH1 IGF1R IGHMBP2 IKBKB IKBKE ILK INO80 INSR INSRR IP6K1 IP6K3 IPMK IPPK IRAK1 IRAK2 IRAK3 IRAK4 ITK ITPK1 ITPKA
ITPKB ITPKC JAK1 JAK2 JAK3 KATNA1 KATNAL1 KATNAL2 KDR KHK KIT LATS1 LATS2 LCK LIMK1 LIMK2 LMTK2 LRRK1 LRRK2 LYN MAK MAP2K1 MAP2K2 MAP2K3 MAP2K4
MAP2K5 MAP2K7 MAP3K1 MAP3K10 MAP3K11 MAP3K12 MAP3K13 MAP3K14 MAP3K2 MAP3K20 MAP3K3 MAP3K4 MAP3K5 MAP3K6 MAP3K7 MAP3K9 MAP4K2 MAP4K3 MAP4K4 MAP4K5 MAPK1 MAPK10 MAPK11 MAPK12 MAPK13
MAPK14 MAPK15 MAPK3 MAPK4 MAPK6 MAPK7 MAPK8 MAPK9 MAPKAPK2 MAPKAPK3 MAPKAPK5 MARK1 MARK2 MARK3 MARK4 MAST1 MAST2 MAST3 MASTL MCCC1 MCCC2 MCM2 MCM3 MCM4 MCM5
MCM6 MCM7 MCM8 MCM9 MELK MERTK MET MINK1 MKNK1 MKNK2 MLKL MOS MOV10 MOV10L1 MST1R MTHFD1 MTHFD1L MTHFD2 MTHFS MTREX MUSK MVD MVK MYLK MYLK2
MYLK3 MYLK4 MYO3A MYO3B NADK NADK2 NAGK NAV2 NAXD NEK1 NEK11 NEK2 NEK3 NEK4 NEK5 NEK6 NEK7 NEK8 NEK9 NME1 NME2 NME2P1 NME3 NME4 NME5
NME6 NME7 NMRK1 NMRK2 NSF NTPCR NTRK2 NTRK3 NUAK1 NUAK2 NUDT15 NUDT17 NUDT18 NUDT8 NUDT9 OLA1 OPLAH OXSR1 P2RY12 PAICS PAK1 PAK4 PANK1 PANK2 PANK3
PANK4 PAPSS1 PAPSS2 PARG PASK PBK PC PCCA PCCB PDGFRA PDGFRB PDK1 PDK3 PDK4 PDPK1 PDXK PFAS PFKFB1 PFKFB2 PFKFB3 PFKFB4 PFKL PFKM PFKP PGK1
PGK2 PHKG1 PHKG2 PI4KA PI4KB PIF1 PIK3C2A PIK3C2B PIK3C2G PIK3C3 PIK3CA PIK3CB PIK3CD PIK3CG PIK3R4 PIKFYVE PIM1 PIM2 PIM3 PINK1 PIP4K2A PIP4K2B PIP4K2C PIP5K1C PKLR
PKM PKMYT1 PKN1 PKN2 PKN3 PLK1 PLK2 PLK3 PLK4 PMVK PNKP PNPT1 PON3 PPIP5K1 PPIP5K2 PRKAA1 PRKAA2 PRKACA PRKACB PRKACG PRKCA PRKCB PRKCD PRKCE PRKCG
PRKCH PRKCI PRKCQ PRKCZ PRKD1 PRKD2 PRKD3 PRKDC PRKG1 PRKG2 PRKX PRKY PRP4K PRPF4 PSKH1 PSKH2 PTK2 PTK2B PTK6 PTK7 QRSL1 RAD54L2 RAF1 RBKS RECQL
RECQL4 RECQL5 RET RFK RFWD3 RIGI RIMKLA RIMKLB RIOK1 RIOK2 RIPK1 RIPK2 RIPK3 RIPK4 ROCK1 ROCK2 ROR1 ROR2 ROS1 RPS6KA1 RPS6KA3 RPS6KA4 RPS6KA5 RPS6KA6 RPS6KB1
RPS6KB2 RRM1 RRM2 RRM2B RTEL1 RUVBL1 RUVBL2 RYK SBK1 SGK1 SGK2 SHPK SLK SMARCAD1 SNRK SNRNP200 SPAST SPHK1 SPHK2 SRC SRMS SRPK1 SRPK2 SRPK3 STK10
STK11 STK16 STK17A STK17B STK24 STK26 STK32A STK32B STK32C STK35 STK36 STK38 STK38L STK39 STK4 STYK1 SUCLA2 SUCLG1 SUPV3L1 TAF9 TAOK1 TAOK2 TAOK3 TCIRG1 TDRD9
TEC TESK1 TGFBR1 TGFBR2 TIE1 TK1 TK2 TKFC TLK2 TNIK TNK1 TNK2 TP53RK TPK1 TRPM6 TRPM7 TSSK2 TSSK3 TSSK4 TSSK6 TTBK1 TTBK2 TTL TWNK TXK
TYK2 TYRO3 UCK1 UCK2 UCKL1 ULK1 ULK2 ULK3 VCP VPS4A VPS4B VRK1 VRK2 VRK3 WEE1 WNK1 WNK2 WNK3 WNK4 WRN XYLB YES1 YTHDC2 ZAP70
